protein transport into membrane raft
Bos taurus, Gene Ontology annotations

The directed movement of a protein into a membrane raft. Membrane rafts are small (10-200 nm), heterogeneous, highly dynamic, sterol- and sphingolipid-enriched membrane domains that compartmentalize cellular processes.

Identifier: GO:0032596
Synonyms: protein translocation into membrane raft; protein transport into lipid raft
Parent terms: is a protein transport within lipid bilayer; is a establishment of protein localization to membrane; is a protein localization to membrane raft
Aspect: biological process
Evidence codes: IMP mutant phenotype

Genes annotated directly (1):
- SORT1 (sortilin 1): involved in, IMP PMID:18772496
